microRNA set: CHAC1
Species: Homo sapiens
Database: miEAA, miRTarBase mature

microRNAs (118):
hsa-miR-4251, hsa-miR-26a-5p, hsa-miR-6838-5p, hsa-miR-762, hsa-miR-4516, hsa-miR-6766-5p, hsa-miR-224-5p, hsa-miR-7109-5p, hsa-miR-3199, hsa-miR-424-5p, hsa-miR-4697-3p, hsa-miR-6756-5p, hsa-miR-6733-3p, hsa-miR-539-5p, hsa-miR-5590-3p, hsa-miR-195-5p, hsa-miR-383-3p, hsa-miR-4311, hsa-miR-4524b-3p, hsa-miR-7109-3p, hsa-miR-6795-5p, hsa-miR-491-5p, hsa-miR-3170, hsa-miR-6501-5p, hsa-miR-646,
hsa-miR-144-3p, hsa-miR-4747-5p, hsa-miR-3154, hsa-miR-4465, hsa-miR-3972, hsa-miR-3166, hsa-miR-211-3p, hsa-miR-4755-3p, hsa-miR-637, hsa-miR-5692a, hsa-miR-204-3p, hsa-miR-15b-5p, hsa-miR-6776-5p, hsa-miR-7154-3p, hsa-miR-26b-5p, hsa-miR-3151-5p, hsa-miR-4722-5p, hsa-miR-6770-5p, hsa-miR-6742-5p, hsa-miR-212-3p, hsa-miR-6893-5p, hsa-miR-4692, hsa-miR-3663-5p, hsa-miR-4498, hsa-miR-7152-3p,
hsa-miR-142-5p, hsa-miR-8052, hsa-miR-6796-5p, hsa-miR-6784-5p, hsa-miR-1324, hsa-miR-6894-5p, hsa-miR-4492, hsa-miR-4472, hsa-miR-1297, hsa-miR-4463, hsa-miR-765, hsa-miR-497-5p, hsa-miR-625-5p, hsa-miR-4298, hsa-miR-548at-5p, hsa-miR-194-5p, hsa-miR-6871-5p, hsa-miR-6745, hsa-miR-561-3p, hsa-miR-3650, hsa-miR-940, hsa-miR-5697, hsa-miR-6855-5p, hsa-miR-5196-5p, hsa-miR-5006-5p,
hsa-miR-363-5p, hsa-miR-1293, hsa-miR-4524b-5p, hsa-miR-4763-3p, hsa-miR-16-5p, hsa-miR-6857-3p, hsa-miR-374b-3p, hsa-miR-1207-5p, hsa-miR-6742-3p, hsa-miR-1202, hsa-miR-7847-3p, hsa-miR-4514, hsa-miR-6808-5p, hsa-miR-4434, hsa-miR-6887-5p, hsa-miR-6885-5p, hsa-miR-132-3p, hsa-miR-335-5p, hsa-miR-4784, hsa-miR-766-5p, hsa-miR-4524a-5p, hsa-miR-6165, hsa-miR-1302, hsa-miR-661, hsa-miR-5703,
hsa-miR-3150b-3p, hsa-miR-193b-5p, hsa-miR-4302, hsa-miR-4740-5p, hsa-miR-656-5p, hsa-miR-503-5p, hsa-miR-6868-5p, hsa-miR-4743-5p, hsa-miR-95-5p, hsa-miR-4494, hsa-miR-4483, hsa-miR-498-5p, hsa-miR-4646-5p, hsa-miR-5001-5p, hsa-miR-328-5p, hsa-miR-4446-3p, hsa-miR-15a-5p, hsa-miR-4447
